GO term: histone H3K4 monomethyltransferase activity
Species: Xenopus laevis
Database: Gene Ontology annotations
Description: Catalysis of the reaction: L-lysyl4-[histone H3] + S-adenosyl-L-methionine = H+ + N6-methyl-L-lysyl4-[histone H3] + S-adenosyl-L-homocysteine. This reaction is the addition of a single methyl group to the unmethylated lysine residue at position 4 of histone H3, producing histone H3K4me.
Identifier: GO:0140945
Synonyms: histone H3K4 monomethylase activity; histone lysine N-monomethyltransferase activity (H3-K4 specific)
Parent terms: is a histone H3K4 methyltransferase activity
Aspect: molecular function
Evidence codes: IEA electronic annotation

Genes annotated directly: enables, IEA (7):
- kmt2a.L (lysine methyltransferase 2A L homeolog)
- kmt2a.S (lysine methyltransferase 2A S homeolog)
- kmt2b.L (lysine methyltransferase 2B L homeolog)
- kmt2c.S (lysine methyltransferase 2C S homeolog)
- kmt2d.L (lysine methyltransferase 2D L homeolog)
- setd4.L (SET domain containing 4 L homeolog)
- setd7.L (SET domain containing (lysine methyltransferase) 7 L homeolog)
